Organism: Homo sapiens
Source: ChEA3 tissue library, upper GI
Content: genes co-expressed with the factor in samples of this tissue

Co-expressed genes (300):
DDX6, TULP4, GIGYF1, PTEN, GPR35, PLA2R1, AGO2, TTC39B, ZBTB20, GFOD1, TNRC6B, MS4A15, AAK1, HIPK2, ZNF322, DENND11, UGT2B11, PHC3, HS3ST1, ZNF460, MGA, GCNT4, MIA2, CARMIL1, ZMYM2,
H4C5, ADAM17, NMD3, PCNX2, MYOG, SDC3, TMEM106B, FGF8, RIT1, AVL9, SLC2A4, RP11-446P9.1, ZNF426, BRWD1, GBP1P1, RAD52, KANK1, ANK3, ANKRD31, GRIN2A, RP11-628J14.1, TTC39C, RP11-93O17.2, SCIN, SLC30A7,
SMG1, CDIN1, KAT7, PDK1, PLEKHA3, MAFF, KCNJ2, DCD, RP11-354K4.1, RP11-536C10.3, OR8B1P, TRIM41, WDR43, PPARA, MSR1, RIC8B, PPM1N, SINHCAFP3, H2AC17, ME2, ZNF26, UBE2W, PLCE1, SYT14, TFCP2L1,
SHOX, H2BC10, SULT1A1, PLIN1, USF1, HYCC1, SLC3A1, ZNF70, HEPACAM, NABP1, H4C16, GTF2IP13, RP11-290O12.1, SLC13A5, RP11-179A10.2, OSBPL6, AC006509.7, SIX3, AKAP13, AC129778.2, RP11-694O4.1, TTC19, SRGAP1, H2BC17, SACK1A,
ZNF268, ADAM12, INTS3, RP11-484L7.1, SETP5, PLD5, HAPSTR1, KCNJ3, CPEB1, BICC1, ARHGEF26, HERC1, IRF2BPL, PCDHB1, ZNF280B, HMGB1P24, ARHGEF12, AC000367.1, FFAR1, NR6A1, TMEM144, SPATA4, PARP4P2, TPH1, SENP5,
GANC, XYLT1, SPATA17, NEDD9, GPM6A, ARID3A, WIPF3, RNF152, CTD-2299E8.1, CADPS, MIXL1, UST, SLC60A2P1, ARIH1, ZNF397, ZNF839P1, FADS3, RP11-451G4.2, YIPF4, NOP56P3, WFDC11, SMIM45, APOOL, CARD8, GABBR2,
B3GAT2, RPSAP48, IL6ST, ZNF710, SCAND2P, PCDHGA10, NPM1P14, ZNF121, UBN2, RP11-566K19.8, MTO1, H3C2, RP11-217O12.1, USP8, LCMT2, MACC1, IRAK3, RP11-617J18.1, ALPK3, PSD4, IREB2, PRCP, OR9Q1, FAM107A, RYR1,
PARD6B, H3C10, SLX4IP, SEZ6, TPSB2, STX3, GJD2, BTN3A2, SPPL2B, NOP53, SRSF6, KLHL11, NTNG1, PLCXD1, EIF4A2, DPPA4, HMGN1P14, RPL12P1, UBAP2, IKZF1, MVP, CH17-385C13.2, PRRG3, AC008810.1, AL135745.1,
BMPR1B, CAMK2B, SPPL2A, KLF15, EYA1, RP11-124L9.2, GAN, GDAP2, ING5, AFF4, TRABD2A, MAST4, NAP1L4, BTBD9, MNT, MGAT5, HNRNPA1P54, C2orf42, H2AC7, LIPH, RP11-229P13.2, TAF1D, RP5-994D16.11, RP11-154D6.2, PLA2G4C,
EIF4EBP2, RP11-480O10.2, SLITRK2, SUZ12P1, TATDN2P2, BBS12, BRI3BP, GDPGP1, RIN2, NEGR1, CNOT6L, ADH6, ZBED6, ZDHHC21, GDF7, APOBEC3D, MTA2, RNF103, FEM1B, HYCC2, TFDP2, PGBD4, USP54, H2BC3, ANKRD1,
SCYL3, SACK1F, CMTM4, H2BC13, RAD54L2, RP3-472M2.2, CCNI2, TMC5, TRIM25, SMURF1, RP5-928E24.4, PSMB9, RPGRIP1, EMP2, RAPGEF4, ATM, H3C15, H3C14, RPS4Y1, H2AC21, NPM1P40, UBXN6, KLHL34, VMP1, MYO18A,
MAEA, RIC1, KPNB1, GPR85, FOXP1, EFR3B, CDH6, CCDC172, OGFRL1, KLF13, SMG1P1, CACNA1A, IGHG4, RASEF, DSEL, GPR157, SPATA31H1, LRRC37A, FGF12, MAVS, HSPA4, WDR74, H2AC11, H2BC12L, B4GALNT2

Transcription factor: LCOR (ligand dependent nuclear receptor corepressor)
